3-hydroxypropionyl-CoA dehydratase activity
Macaca mulatta, Gene Ontology annotations

Catalysis of the reaction: 3-hydroxypropionyl-CoA = acryloyl-CoA + H2O.

Identifier: GO:0043956
Synonyms: 3-hydroxy propionyl-CoA dehydratase activity
Parent terms: is a enoyl-CoA hydratase activity
Aspect: molecular function
Evidence codes: IEA electronic annotation

Genes annotated directly (1):
- ECHS1 (enoyl-CoA hydratase, short chain 1): enables, IEA
